# transcription factor TFIIF complex

Organism: Nakaseomyces glabratus CBS 138
Source: Gene Ontology annotations
Aspect: cellular component
Evidence codes: IEA electronic annotation

A general transcription initiation factor which in humans consists of a heterodimer of an alpha and a beta subunit. Helps recruit RNA polymerase II to the initiation complex and promotes translation elongation.

Genes annotated directly (1):
- ANC1: part of, IEA

Identifier: GO:0005674
Parent terms: is a RNA polymerase II transcription regulator complex; part of RNA polymerase II, holoenzyme
